Organism: Homo sapiens
Source: Harmonizome dataset GeneRIF Biological Term Annotations
Set type: biological term
Association: gene-biological term associations from literature-supported statements describing functions of genes
Measurement: association by literature curation

Genes (8):
CD22, CSPG4, DNAJC24, DPH1, EGFR, IL2RA, MUC1, PTPRC

Gene list: immunotoxin
